microRNA set: RP13-188A5.1
Species: Homo sapiens
Database: miEAA, NPInter mature

microRNAs (1):
hsa-miR-216a-3p
